acetylcholine-gated channel complex (GO:0005892)
Drosophila melanogaster, FlyEnrichr library GO Cellular Component 2018

Set type: genes annotated to a Gene Ontology cellular component

Genes (10):
- nAChRalpha1 (nicotinic Acetylcholine Receptor alpha1)
- nAChRalpha2 (nicotinic Acetylcholine Receptor alpha2)
- nAChRalpha3 (nicotinic Acetylcholine Receptor alpha3)
- nAChRalpha4 (nicotinic Acetylcholine Receptor alpha4)
- nAChRalpha5 (nicotinic Acetylcholine Receptor alpha5)
- nAChRalpha6 (nicotinic Acetylcholine Receptor alpha6)
- nAChRalpha7 (nicotinic Acetylcholine Receptor alpha7)
- nAChRbeta1 (nicotinic Acetylcholine Receptor beta1)
- nAChRbeta2 (nicotinic Acetylcholine Receptor beta2)
- nAChRbeta3 (nicotinic Acetylcholine Receptor beta3)
